DEPRESSION
Homo sapiens, Enrichr library GWAS Catalog 2025

Set type: genes mapped to variants associated with a trait
Resource: https://www.ebi.ac.uk/gwas

Genes (78):
PAFAH1B1, FBXL4, RPS6KL1, MYO18A, FAM120A, FAXC, SCAND3, SHISA4, ERBB4, SOX5, DHX38, BAG5, WDPCP, ASTN2, L3MBTL2, DENND1B, SORCS3, ASCC3, CHADL, RSRC1, DCC, VWDE, ENOX1, GABBR1, HLA-C,
MEF2C, FCF1, BLTP1, SLC45A1, TCAIM, DENND1A, PUM3, PROX2, TMEM106B, CPPED1, NOS1, CELF4, GRM5, RERE, DRD2, SHISA9, RP1, ELP4, SDK1, SYNE2, SOX6, TOPAZ1, VRK2, PRPF31, TAOK3,
CCDC122, MYO1H, PAX6, RAB27B, DLST, TCF4, KSR2, ESR2, PMFBP1, LACC1, NR4A2, NCAM1, CCDC68, LRFN5, BLK, MLF1, NEGR1, GPD2, TENM2, COA8, MSRA, RBFOX1, DCAF4L1, SLC30A9, LHX2,
NUFIP2, OLFM4, CRYBA1
